Organism: Rattus norvegicus
Source: Rat Genome Database Pathway Ontology annotations
Evidence codes: IEA electronic annotation; ISO sequence orthology

Genes annotated directly (13):
- Akt2 (AKT serine/threonine kinase 2): IEA from KEGG | severity, ISO PMID:22146979
- Apc (APC regulator of WNT signaling pathway): IEA from KEGG; ISO PMID:12439748
- Axin2 (axin 2): IEA from KEGG; ISO PMID:25144715
- Bad (BCL2-associated agonist of cell death): IEA from KEGG; ISO PMID:12790783
- Casp9 (caspase 9): IEA from KEGG; ISO PMID:17121923
- Ctnnb1 (catenin beta 1): IEA from KEGG; ISO PMID:19078924
- Erbb2 (erb-b2 receptor tyrosine kinase 2): IEA from KEGG; ISO PMID:19078924
- Kras (KRAS proto-oncogene, GTPase): IEA from KEGG; ISO PMID:19078924
- Mlh1 (mutL homolog 1): IEA from KEGG; ISO PMID:19078924
- Msh6 (mutS homolog 6): ISO PMID:19078924
- Pik3ca (phosphatidylinositol-4,5-bisphosphate 3-kinase, catalytic subunit alpha): IEA from KEGG; ISO PMID:19078924
- Pten (phosphatase and tensin homolog): IEA from KEGG; ISO PMID:19078924
- Tp53 (tumor protein p53): IEA from KEGG; ISO PMID:19078924

Genes annotated directly: IEA from KEGG (38):
Pik3r3, Gsk3b, Akt1, Pik3r1, Pik3r5, Egfr, Tcf7, Elk1, Map2k1, Tcf3, Axin1, Ctnna2, Braf, Hras, Ccnd1, Pdpk1, Raf1, Nras, Mapk1, Ctnna3, Sos1, Sos2, Egf, Ilk, Grb2,
Cdh1, Pik3cb, Pik3cd, Map2k2, Apc2, Foxo3, Akt3, Tcf7l2, Pik3r2, Mapk3, Lef1, Ctnna1, Myc

Pathway: endometrial cancer pathway
Endometrial cancer affects the lining of the uterus, or endometrium. Hormonal and genetic alterations play a role in the development of this carcinoma type. Mutations in genes acting in several pathways have been associated with the condition and its types.
Identifier: PW:0000611
Parent terms: is a urogenital cancer pathway
